Cri du chat syndrome
Homo sapiens, Enrichr library Rare Diseases AutoRIF ARCHS4 Predictions

Set type: genes associated with a disease
Resource: https://amp.pharm.mssm.edu/geneshot/

Genes (200):
MAPK8IP3, ACAP3, DDX17, ATRN, PBX2, TBC1D9B, INCENP, NCDN, APP, KDM5C, HNRNPL, MPRIP, PTPA, FBXL19, ANKRD52, SRRM2, ADGRB2, PTPN11, PLEKHM2, GTF2IP4, CHERP, DYNLL2, PI4KA, ATXN2L, TRRAP,
SMG5, ZC3H7B, CCAR2, HNRNPU, ABR, SPTBN2, PPP3R1, SUPT6H, EIF4G1, DDB1, SFPQ, CLUH, NACC2, RAI1, ARHGEF25, PKD1, ATN1, SEPTIN5, PHRF1, FUBP3, MAP3K10, FAM168B, PLCG1, EEF2, ASPNAT,
DGKZ, FBXO41, ZBTB12, HCFC1, CLSTN3, ARHGAP35, NCS1, HS6ST1, NFE2L1, TRIO, MTCL2, WNK1, NCOR2, PRPF8, SEC16A, GTF3C1, NUMA1, CHD4, AGAP3, PDZD4, MEGF8, ARHGEF17, BLTP2, ADAM11, SENP3,
DAG1, CIC, AKT1, KDM3B, ARF3, PKD1P1, ABCA2, SF1, EP400, TNPO2, GCN1, SPTAN1, BAG6, GANAB, HUWE1, PRR12, MTSS2, RP11-958N24.1, RALGDS, USP5, DYNC1H1, ACIN1, SORT1, STRN4, RNF40,
UBA1, YWHAG, DAB2IP, UBTF, GDI1, DVL3, PTPRS, ZNF664, ARHGEF11, CALM3, MAZ, HTT, PRRC2B, GTF2I, SIN3B, ANAPC2, DLG4, KCNH3, LSM14B, SRCAP, SCAF1, PPFIA3, GIT1, MINK1, ADCY1,
CARM1, AP2B1, KCNJ4, CHD3, MAP4, TMEM151B, PAFAH1B1, NACC1, KLC2, MTA1, RP5-1187M17.10, PRPF19, GNB1, MCM3AP, DDX42, UPF1, HCN2, CDC42BPB, ILF3, ERF, FAM168A, BTBD2, KHSRP, CLIP2, PTMS,
PRKAR1B, DIRAS1, SPTBN1, INPPL1, LMNB1, ATXN7L3, KIF1A, U2AF2, GPR107, GLYR1, KCNC3, SNRNP200, ATP2A2, HDLBP, SREBF2, DNAJB2, LARP1, ADGRL1, GNL1, HECTD4, PIP5K1C, SBF1, UBR4, HNRNPUL1, TCF20,
POLR2A, LYNX1, CNOT3, DCTN1, BRSK1, RAD23B, MAPK8IP1, TRIM28, LMTK3, TEF, PRRC2A, DIDO1, SYNGAP1, CTIF, PPP1R9B, AP3D1, NEURL4, INTS1, B4GALNT4, SLC25A23, NOP9, ALDH4A1, CPSF7, POM121, TAOK2
